Organism: Danio rerio
Source: Gene Ontology annotations
Aspect: biological process
Evidence codes: ISS sequence or structural similarity

Genes annotated directly (2):
- ints6l (integrator complex subunit 6 like): involved in, ISS
- mrnip (MRN complex interacting protein): involved in, ISS

Further genes annotated to more specific terms (2):
- pphln1 (periphilin 1)
- tasorb (transcription activation suppressor b)

GO term: protein localization to chromatin
Any process in which a protein is transported to, or maintained at, a part of a chromosome that is organized into chromatin.
Identifier: GO:0071168
Synonyms: protein localisation to chromatin
Parent terms: is a protein localization to chromosome
Child terms with annotated genes: protein localization to heterochromatin (2)
